Organism: Xenopus laevis
Source: Gene Ontology annotations
Aspect: biological process
Evidence codes: ISS sequence or structural similarity

Genes annotated directly (1):
- has2.S (hyaluronan synthase 2 S homeolog): acts upstream of or within, ISS

GO term: positive regulation of urine volume
Any process that increases the amount of urine excreted from the body over a unit of time.
Identifier: GO:0035810
Synonyms: elevation of urinary volume; increase in urine flow
Parent terms: is a regulation of urine volume
